Curated Gene Ontology annotations of one organism
Evidence codes: ISS sequence or structural similarity

cytoplasm (cellular component, GO:0005737)
- adk (Adenylate kinase): located in, ISS

AMP kinase activity (molecular function, GO:0004017)
- adk: enables, ISS

superoxide dismutase activity (molecular function, GO:0004784)
- sodA (Superoxide dismutase [Mn/Fe]): enables, ISS

Organism: Staphylococcus carnosus
